# Cyclic AMP

Organism: Homo sapiens
Source: Harmonizome dataset HMDB Metabolites of Enzymes
Set type: metabolite
Association: protein-metabolite associations by manual literature curation
Measurement: association by literature curation

Genes (163):
KCNH6, ATF2, GPBAR1, GPHB5, PDE6H, PKIG, RAPGEF6, CREM, PDE7A, PDE3A, PDE6G, PRKAR1A, PDE6D, KCNH1, AKAP8, ADCY9, SYNGAP1, RAPGEF3, PRKAR2A, TMEM132A, ATF3, PDE1B, CYP17A1, KCNH8, LZTS1,
PKIB, PDE7B, ADCY4, PTGER2, EPB42, CREB3L2, TRPV2, PRKY, RPS6KA5, RXFP2, PDE9A, RAPGEF2, ATF7, PRUNE1, LUC7L3, HCN1, PDE11A, ADCY8, ADCY10, SFPQ, EP300, BATF, RXFP4, NHERF2, CNGB1,
ATF1, NR5A1, CREB1, NPVF, CORT, KCNH7, ADCY2, ABCA1, KCNH5, PKIA, PRKX, RPS27, GDNF, ABCC11, ABCC5, MEIS1, PDE4D, ATF5, LPAR6, TSHR, SLC22A7, VASP, FXYD1, PRKAR2B, PPP1R1A,
STK11, SLC22A6, AKAP7, KCNH2, ATF4, PDE1A, PDE2A, CREB5, PRKACB, RAPGEF4, SLCO4C1, BHLHE40, CNGA2, CRTC1, PDE4B, CNGB3, LIPE, PDE4A, PDE3B, PHOX2B, CRTC2, PDE8B, GPHA2, ADCY3, PDE8A,
ADCY1, FARP1, ABCC4, RXFP3, AKAP5, CREBBP, MBD2, PDE10A, CREB3L1, CRTC3, PDE4DIP, PRKACG, PTPN7, ENPP1, ADCY7, SPHKAP, CREB3, CREB3L3, RXFP1, RIC8B, KCNE3, PRKAR1B, PRKACA, KCNH4, RHPN2,
DMTN, CNGA3, MRGPRD, PBX1, PDC, HCN4, PDE4C, KCNH3, MRGPRX2, PPBP, PLCD3, JDP2, ADCY6, RAP2A, PTGDR, ADM2, ITPR1, GNAT3, AKAP13, RAP1B, NONO, SLC4A7, ADCY5, PALM2AKAP2, KCNA10,
HCN2, NHERF1, AHR, HCN3, PLIN1, HRH4, PDE1C, RAP1A, CALCA, ASIP, ADIPOQ, PDE5A, CNGA4

Link: http://www.hmdb.ca/metabolites/HMDB00058
